Organism: Mus musculus
Source: Mouse Genome Informatics, Mammalian Phenotype annotations of single-gene genotypes

Genes whose perturbation gives this phenotype (11):
- Vcl (vinculin): Vcl<tm1.1Whz>/Vcl<tm1.1Whz> PMID:20644727
- Setd2 (SET domain containing 2): Setd2<tm1Zhch>/Setd2<tm1Zhch> PMID:20133625
- Pgap1 (post-GPI attachment to proteins 1): Pgap1<tm1Osb>/Pgap1<tm1Osb> PMID:17711852
- Apc (APC, WNT signaling pathway regulator): Apc<tm3Mmt>/Apc<tm3Mmt> PMID:12645927
- Ssbp3 (single-stranded DNA binding protein 3): Ssbp3<Gt(XB276)Byg>/Ssbp3<Gt(XB276)Byg> PMID:16864769
- Hdac1 (histone deacetylase 1): Hdac1<tm1Sei>/Hdac1<tm1Sei> PMID:12032080
- Pdpk1 (3-phosphoinositide dependent protein kinase 1): Pdpk1<tm1.2Mlw>/Pdpk1<tm1.2Mlw> PMID:12110585
- Tmod1 (tropomodulin 1): Tmod1<tm1Vmf>/Tmod1<tm1Vmf> PMID:14657235
- Pkn2 (protein kinase N2): Pkn2<tm1a(KOMP)Wtsi>/Pkn2<tm1a(KOMP)Wtsi> PMID:26774483
- Nodal (nodal growth differentiation factor): Nodal<tm1Mku>/Nodal<tm1.1Mku> PMID:11311163
- Dlx5 (distal-less homeobox 5): Dlx5<tm1Levi>/Dlx5<tm1Levi> PMID:10433909

Further genes annotated to more specific terms (51):
- Chd7 (chromodomain helicase DNA binding protein 7)
- Otx2 (orthodenticle homeobox 2)
- Glmn (glomulin, FKBP associated protein)
- Hacd2 (3-hydroxyacyl-CoA dehydratase 2)
- Atp2c1 (ATPase, Ca++-sequestering)
- Foxh1 (forkhead box H1)
- Ski (ski proto-oncogene)
- Aldh1a3 (aldehyde dehydrogenase family 1, subfamily A3)
- Has2 (hyaluronan synthase 2)
- Vax1 (ventral anterior homeobox 1)
- Lhx1 (LIM homeobox protein 1)
- B3glct (beta-3-glucosyltransferase)
- Dync2li1 (dynein cytoplasmic 2 light intermediate chain 1)
- Btaf1 (B-TFIID TATA-box binding protein associated factor 1)
- Bmp4 (bone morphogenetic protein 4)
- Ovol2 (ovo like zinc finger 2)
- Sox10 (SRY (sex determining region Y)-box 10)
- Dkk1 (dickkopf WNT signaling pathway inhibitor 1)
- Prdm15 (PR domain containing 15)
- Rspo2 (R-spondin 2)
- Gata3 (GATA binding protein 3)
- Arb2a (ARB2 cotranscriptional regulator A)
- am (amputated)
- Fbxl19 (F-box and leucine-rich repeat protein 19)
- Arl6 (ADP-ribosylation factor-like 6)
- Ptk2 (PTK2 protein tyrosine kinase 2)
- Alx1 (ALX homeobox 1)
- Hyal2 (hyaluronoglucosaminidase 2)
- Sp8 (trans-acting transcription factor 8)
- Hectd1 (HECT domain E3 ubiquitin protein ligase 1)
- Mapk7 (mitogen-activated protein kinase 7)
- Prdm1 (PR domain containing 1, with ZNF domain)
- Kat2a (K(lysine) acetyltransferase 2A)
- Rtel1 (regulator of telomere elongation helicase 1)
- Pmm2 (phosphomannomutase 2)
- Mixl1 (Mix paired-like homeobox)
- Zic3 (zinc finger protein of the cerebellum 3)
- Pax6 (paired box 6)
- Alx3 (aristaless-like homeobox 3)
- Med12 (mediator complex subunit 12)
- Hira (histone cell cycle regulator)
- Fn1 (fibronectin 1)
- Stk11 (serine/threonine kinase 11)
- Fuz (fuzzy planar cell polarity protein)
- Fgfr1 (fibroblast growth factor receptor 1)
- Six1 (sine oculis-related homeobox 1)
- Hif1a (hypoxia inducible factor 1, alpha subunit)
- Ttn (titin)
- Ctnnb1 (catenin beta 1)
- Kdm2b (lysine (K)-specific demethylase 2B)
- Cfl1 (cofilin 1, non-muscle)

Phenotype: abnormal head development
anomaly in the process in which the anatomical structures of the head are generated and organized
Identifier: MP:0012176
Synonyms: abnormal cephalic development; abnormal cephalogenesis
Parent terms: is a abnormal head morphology
Child terms with annotated genes: abnormal head mesenchyme morphology (36); delayed head development (3); abnormal face development (9); abnormal anterior head development (7)
